microRNA set: GO0007099 centriole replication
Species: Homo sapiens
Database: miEAA, miRWalk GO mature

microRNAs (10):
- hsa-miR-129-2-3p
- hsa-miR-149-5p
- hsa-miR-15a-5p
- hsa-miR-16-5p
- hsa-miR-17-5p
- hsa-miR-18a-5p
- hsa-miR-192-5p
- hsa-miR-193b-3p
- hsa-miR-215-5p
- hsa-miR-26b-5p
